# negative regulation of peptidase activity

Organism: Homo sapiens
Source: Harmonizome dataset GO Biological Process Annotations 2023
Set type: biological process
Association: gene-biological process associations from curated gene annotations
Measurement: association by literature curation

Any process that stops or reduces the rate of peptidase activity, the hydrolysis of peptide bonds within proteins. (Gene Ontology, GO_0010466)

Genes (61):
AHSG, AKT1, CRB2, CST3, CST7, CSTA, CSTB, CTSB, ECM1, EPPIN, FETUB, GAPDH, KNG1, LRP1, NRG1, PARK7, SERPINA1, SERPINA10, SERPINA11, SERPINA12, SERPINA13P, SERPINA2, SERPINA3, SERPINA4, SERPINA5,
SERPINA6, SERPINA7, SERPINA9, SERPINB1, SERPINB10, SERPINB12, SERPINB13, SERPINB2, SERPINB3, SERPINB4, SERPINB5, SERPINB6, SERPINB7, SERPINB8, SERPINB8P1, SERPINB9, SERPIND1, SERPINE1, SERPINE2, SERPINE3, SERPINF1, SERPINF2, SERPING1, SERPINH1, SERPINI1,
SERPINI2, SPINK5, SPOCK1, SPOCK2, SPOCK3, TIMP1, TIMP2, TIMP3, TIMP4, UBXN1, VTN

Link: http://amigo.geneontology.org/amigo/term/GO_0010466
